neurodevelopmental disorder with poor growth, seizures, and brain abnormalities
Caenorhabditis elegans, Alliance of Genome Resources disease annotations

An autosomal recessive intellectual developmental disorder characterized by poor overall growth with short stature and microcephaly, motor and speech delay, and mild-to-severely impaired intellectual development that has material basis in homozygous or compound heterozygous mutation in the SPOUT1 gene on chromosome 9q34.

Identifier: DOID:0070814
Synonyms: NEDGSB; SPOUT1-related disorder
Parent terms: is a autosomal recessive intellectual developmental disorder
Evidence codes: IEA electronic annotation

Associated genes (1):
- spot-1 (Putative methyltransferase spot-1): implicated via orthology, IEA based on SPOUT1 (Hsa)
